Hereditary Sensory and Autonomic Neuropathies
Homo sapiens, Enrichr library DisGeNET

Set type: genes associated with a disease
Resource: https://www.disgenet.org

Genes (15):
DNMT1, DST, ELP1, LIFR, NAA50, NGF, NTRK1, PRDM12, RAB7A, RAB7B, RETREG1, SCN9A, SPTLC1, SPTLC2, WNK1
